MP_ABNORMAL_HIPPOCAMPAL_FIMBRIA_MORPHOLOGY
Mus musculus, MSigDB 2026.2.Mm, Mammalian Phenotype Ontology

any structural anomaly of the flattened band of efferent fibers arising from the subiculum and medial border of the hippocampus, which then thickens to form the fornix and fibers of the hippocampal commissure

Exact source: MP:0003005

Members (17):
Arx, Cers2, Emx2, Htt, Itsn1, Klf7, Lhx5, Magee2, Man2c1, Mapk8ip3, Nfib, Plp1, Spn, Svbp, Tbx6, Trappc9, Zg16
